GO term: signal recognition particle
Organism: Sus scrofa
Source: Gene Ontology annotations
Aspect: cellular component
Evidence codes: IEA electronic annotation
A complex of protein and RNA which facilitates translocation of proteins across membranes.
Identifier: GO:0048500
Parent terms: is a ribonucleoprotein complex; part of cytoplasm
Child terms with annotated genes: signal recognition particle, endoplasmic reticulum targeting (13)

Genes annotated directly: part of, IEA (5):
SRP54 SRP72 SRP19 SRP14 SRP9

Further genes annotated to more specific terms (8):
Sus scrofa (pig) Metazoan signal recognition particle RNA (ENSSSCG00000024209.3), Sus scrofa (pig) Metazoan signal recognition particle RNA (ENSSSCG00000026069.3), Sus scrofa (pig) Metazoan signal recognition particle RNA (ENSSSCG00000023774.3), Sus scrofa (pig) Metazoan signal recognition particle RNA (multiple genes), SRP68, Sus scrofa (pig) Metazoan signal recognition particle RNA (ENSSSCG00000024387.2), Sus scrofa (pig) Metazoan signal recognition particle RNA (ENSSSCG00000033205.2), LOC102723301
